# MP_SMALL_STOMACH

Organism: Mus musculus
Source: MSigDB 2026.2.Mm, Mammalian Phenotype Ontology

reduced size of the stomach

Members (26):
Cckbr, Chuk, Dagla, Dhrs7b, Ercc5, Fgf10, Fgfr2, Fut1, Gnptab, Greb1l, Hectd3, Hes1, Keap1, Lama3, Lhcgr, Neurog3, Nfkb2, Pabir2, Pbx1, Pepd, Rdh10, Sgta, Shh, Sox11, Tns3,
Ulk4

Exact source: MP:0002691
